Transcription factor: BATF3 (basic leucine zipper ATF-like transcription factor 3)
Species: Homo sapiens
Database: ChEA3 tissue library, other lower GI
Content: genes co-expressed with the factor in samples of this tissue

Co-expressed genes (300):
TRIM61, SINHCAFP1, ABHD1, RPS4XP9, NNMT, LSM6, CCL26, MRPL13, BAK1P2, RP11-227H15.7, EAPP, RPL32P9, DDX21, SREK1IP1, MTRNR2L3, S100A3, NTRK1, LAG3, PBDC1, MRAP, S100A6, FNDC4, S100A4, RPL22L1, COQ10B,
POMP, MED10, TUBB3, RP11-79P5.10, PLD4, SERPING1, FGFBP2, SS18L2, REXO2, PLEKHA4, RIPPLY2, RPL12P19, NDUFS4, HERC2P7, CREM, HSCB, FAM194C, ZEB2P1, KRT17P1, SFT2D1, RPL32, NUFIP1, EEF1E1, DDX11L16, AC005534.6,
S100A16, RAMP3, PROK1, RP4-535B20.2, CXCL13, LAMTOR3P2, RP11-290O12.1, EXOSC7, EIF1B, IP6K3, ZBED11, POLD4, IFITM2, SPTLC1P3, AC009963.6, RP11-91A18.1, OCM2, RPL37A, TBC1D3P1, AC105402.2, RPL36AP55, RP11-51L5.7, BCAP31P1, NEDD8-MDP1, BHLHA15,
CCDC107, CHCHD3P3, RP11-77G22.2, OCM, IFT57, DCPS, NDUFAF1, VPS72, CTC-340A15.1, ALG2, BTBD6P1, DYTN, COXFA4L2, SCO2, FUNDC2, ZNF534, RP11-571M6.15, RPL7P26, RP11-34P13.16, RPL21P106, UQCC4, TIMP1, TMEM126A, TM4SF19-DYNLT2B, TMBIM4,
NAA20, LXN, NOP16, CRYAB, STAR, POLR1F, SNRPE, C19orf12, FSCN1P1, RPSAP57, CYP11A1, RPL41, FCN1, CX3CL1, ASIP, SEC61G, PLGRKT, RNASEH1, FABP5, TMEM120A, PHETA2, MRPS18C, AGTRAP, RP11-409C19.2, NFU1,
RPS2P39, CLEC3B, FKBP3, RP11-404P21.8, RP11-119H12.1, TMEM242, TCEAL4, PROCR, RP5-1047A19.6, APOD, RP11-344H11.5, SELENOM, RPL10, IFI35, IGFBP6, FCGR2A, KRT8P48, RPL3P12, PMF1-BGLAP, B3GAT3, PRG4, RPSAP18, THOC7, CTD-2270N23.1, SP110,
IRF2, PLPP7, PSMA7, RP11-229P13.27, ELOVL3, SPCS2, LST1, BOLA2, CLCF1, BCS1L, AC115617.2, RP11-27I1.6, DYRK4, HSD3B7, SELENOK, MSL3, PWP1, APEX2, RP11-428G5.7, RPS27AP3, PPP1R11, CAMLG, COMMD5, CHURC1, NMD3P2,
GRPEL1, ALG5, KEAP1, RGS16, APOC1, MAST1, MGP, THPO, FDX2, PCGF1, JOSD2, CFAP300, NTMT1, EIF2B3, MKRN9P, SLC2A6, TMEM200B, BUD31, TMEM115, MRPL16, TMEM37, VPS25, RP4-613B23.5, PFDN4, PHF20,
SLC66A1LP, C1orf54, CFD, RBX1, ARLN, TRAPPC4, CDC37L1, RP11-195B21.3, C2, BACC1, TMEM39B, KRT31, STAC2, RP3-437C15.1, DNAJC18, EMC7, TIMM22, MTHFS, CCN6, LIPT1, SLC45A1, COMMD6, MTND2P21, UBE2L6, ISG15,
NIFK, TMEM14A, ENOX2, ITGB1BP1, PLAAT4, PRDX4, DEFB4B, CTNNBL1, UPF3B, GDF9, SEC61B, RNF5P1, TCEAL3, RP11-475E11.9, RPLP2, TMEM177, NDUFAF2, SEC11A, RRAS, PPIC, ING2, ACOT8, NUPR1, ARL3, ZMAT5,
YBEY, C20orf141, QRFPR, TRIAP1, CTB-54O9.9, PALM, PSMB2, MAGOH, DMAC2, FRG1, TMED1, IFITM1, RRP8, GBP2, BLVRA, EEF1B2P7, ST20, FIBP, TMEM223, CTC-281F24.2, GTF2A2, NOB1, BAD, BTF3P12, LGI4,
ARL10, PSMB7, SAMD11, SRI, NPW, GGT5, KCNK4, RND2, YJU2, DNAAF19, CARD16, MUL1, AC006116.27, S100A13, AIMP2, GPBAR1, QTRT1, EDEM2, PPP1R14B, TRBV4-1, CASP4, SLC27A3, RP5-878I13.1, PSMB10, KLK8
